GO term: phosphatidylinositol-4,5-bisphosphate binding
Species: Dictyostelium discoideum
Database: Gene Ontology annotations
Description: Binding to phosphatidylinositol-4,5-bisphosphate, a derivative of phosphatidylinositol in which the inositol ring is phosphorylated at the 4' and 5' positions.
Identifier: GO:0005546
Synonyms: 1-phosphatidyl-1D-myo-inositol 4,5-bisphosphate binding; phosphatidylinositol 4,5-bisphosphate binding; PtdIns(4,5)P2 binding
Parent terms: is a phosphatidylinositol phosphate binding; is a phosphatidylinositol bisphosphate binding
Aspect: molecular function
Evidence codes: IBA biological aspect of ancestor; IDA direct assay; IEA electronic annotation

Genes annotated directly (13):
- DDB_G0272486 (Arf guanyl-nucleotide exchange factor): enables, IDA PMID:23915312
- phg2 (ARK family protein kinase): enables, IDA PMID:16325504
- pten (3-phosphatidylinositol 3-phosphatase): enables, IDA PMID:32111929
- lmpA (lysosomal integral membrane glycoprotein): enables, IDA PMID:10189376
- kif1 (kinesin family member 1): enables, IDA PMID:12015984; IEA
- exoc7 (exocyst complex subunit 7): enables, IEA
- proC (profilin III): enables, IDA PMID:17467078
- DDB_G0277777 (hypothetical protein): enables, IDA PMID:35186938
- ctxA (actin binding protein): enables, IDA PMID:10508161
- sevA (hypothetical protein): enables, IDA PMID:1591239
- wasA (Wiscott-Aldrich syndrome protein): enables, IDA PMID:15728724
- epnA (hypothetical protein): enables, IDA PMID:18827012
- talA (hypothetical protein): enables, IDA PMID:22826231

Genes annotated directly: enables, IBA (9):
exoc1, vilB, clmA, vilC, vilA, gnrB, gnrA, vilD, gnrC
